# erythrocytosis, familial, 4

Organism: Homo sapiens
Source: GenCC gene-disease validity submissions

Genes (1):
- EPAS1 (endothelial PAS domain protein 1): limited (autosomal dominant, Ambry Genetics); strong (autosomal dominant, Genomics England PanelApp); strong (autosomal dominant, Labcorp Genetics (formerly Invitae)) PMID:18184961 PMID:18508787; moderate (autosomal dominant, Laboratory for Molecular Medicine); 1 more

Identifier: MONDO:0012729
